GO term: formaldehyde catabolic process
Species: Arabidopsis thaliana
Database: Gene Ontology annotations
Description: The chemical reactions and pathways resulting in the breakdown of formaldehyde (methanal, H2C=O), the simplest aldehyde.
Identifier: GO:0046294
Synonyms: formaldehyde breakdown; formaldehyde catabolism; formaldehyde degradation; methanal catabolic process; methanal catabolism
Parent terms: is a small molecule catabolic process; is a aldehyde catabolic process; is a formaldehyde metabolic process; is a cellular detoxification of aldehyde
Aspect: biological process
Evidence codes: IBA biological aspect of ancestor; IEA electronic annotation

Genes annotated directly (2):
- HOT5 (GroES-like zinc-binding dehydrogenase family protein): involved in, IEA; IBA
- SFGH (S-formylglutathione hydrolase): involved in, IEA

Genes annotated directly: involved in, IBA (8):
AT5G24760, AT5G42250, AT1G32780, AT1G64710, AT4G22110, AT1G22440, AT1G22430, ADH1
